Set: Corneal dystrophy Fuchs endothelial 1
Species: Homo sapiens
Database: Enrichr library Rare Diseases AutoRIF Gene Lists
Set type: genes associated with a disease
Resource: https://amp.pharm.mssm.edu/geneshot/

Genes (165):
FUS, SERPINE1, CAPN6, CDKN1A, DCT, ARC, PAX6, FN1, FEN1, SCD, TGFB3, CCL4, KIT, AQP5, CUL3, FGFR2, HEBP1, KANK4, NOX4, ETS1, AQP4, CLC, CD4, LTK, KRT3,
BAD, SLC4A11, ABO, CTSS, AQP2, PRPH, CLU, PREX2, CMBL, TPR, STAR, C1R, AQP3, DICER1, COL2A1, AMT, SFN, RAN, SDHD, TJP1, IDE, SNAI1, OCM, ID1, HMOX1,
C1S, TMOD1, PGLS, NQO1, HSPA2, COL6A1, TFF1, NFE2L2, RAD51, KEAP1, ACD, TAC1, TAGLN, ITGBL1, ITGA4, ALK, CHST6, FBN1, SDHB, XRCC1, TTPA, COL11A1, FAU, SERPING1, FASLG,
ANG, DRAM1, TCF4, TGFBI, VSX2, LAMA3, LOXHD1, MARS1, NALCN, TRPM2, PIGF, SDHC, ITGB5, DPT, TBCD, ZEB1, SRI, APEX1, C9orf72, INA, COL4A1, COL4A3, COL4A2, PTPRG, CASP9,
ARHGAP18, EGFR, MFN2, COL8A2, AQP9, COL4A4, CD34, DMPK, CDKN2A, TGFB1, SRL, PGF, H3C1, NUMA1, CD24, TNF, TERT, LAMC1, PTS, BAMBI, C3, LAMP1, LIG3, GSN, LHX2,
ATP1B1, ECD, VSX1, FAS, RHO, H4C5, BPI, TNR, ADH1B, COL8A1, COIL, MIP, PBK, CDH2, AQP1, LCAT, KRT12, PALM, ITGA10, MBNL2, PAM, POLK, MSC, MBNL1, COL1A1,
POLG, CCL2, PARK7, AGA, GAL, TGFB2, CASP3, NEIL1, PARP1, TFF3, FNDC4, PPFIBP1, GLA, IL23R, TSPOAP1
